# cellular response to starvation (GO:0009267)

Organism: Rattus norvegicus
Source: miEAA, GO Annotations indirect mature

microRNAs (14):
rno-miR-103-3p, rno-miR-107-3p, rno-miR-138-5p, rno-miR-140-5p, rno-miR-19b-3p, rno-miR-200a-3p, rno-miR-27a-3p, rno-miR-29a-3p, rno-miR-29c-3p, rno-miR-34a-5p, rno-miR-494-3p, rno-miR-93-5p, rno-miR-99a-5p, rno-miR-9a-5p
